GO term: ethanol metabolic process
Species: Xenopus tropicalis
Database: Gene Ontology annotations
Description: The chemical reactions and pathways involving ethanol, CH3-CH2-OH, a colorless, water-miscible, flammable liquid produced by alcoholic fermentation.
Identifier: GO:0006067
Synonyms: ethanol metabolism
Parent terms: is a primary alcohol metabolic process
Aspect: biological process
Evidence codes: IBA biological aspect of ancestor

Genes annotated directly (1):
- aldh2 (aldehyde dehydrogenase 2 family member): involved in, IBA
